# NEK9 (NIMA related kinase 9)

Organism: Homo sapiens
Source: KEA3, PhosphoNetworks.rawKSI library
Content: substrates found on protein microarrays (PhosphoNetworks)

Substrates (40):
- ABI2 (abl interactor 2)
- ANKS1A (ankyrin repeat and sterile alpha motif domain containing 1A)
- ASAP3 (ArfGAP with SH3 domain, ankyrin repeat and PH domain 3)
- BCL3 (BCL3 transcription coactivator)
- CBL (Cbl proto-oncogene)
- CHGB (chromogranin B)
- CSDE1 (cold shock domain containing E1)
- CSRP3 (cysteine and glycine rich protein 3)
- CTTN (cortactin)
- EIF4B (eukaryotic translation initiation factor 4B)
- EIF4ENIF1 (eukaryotic translation initiation factor 4E nuclear import factor 1)
- ERCC6L (ERCC excision repair 6 like DNA helicase)
- FIP1L1 (factor interacting with PAPOLA and CPSF1)
- GPBP1L1 (GC-rich promoter binding protein 1 like 1)
- GRK5 (G protein-coupled receptor kinase 5)
- HCLS1 (hematopoietic cell-specific Lyn substrate 1)
- KHDRBS2 (KH RNA binding domain containing, signal transduction associated 2)
- LIG1 (DNA ligase 1)
- MDFI (MyoD family inhibitor)
- MDM2 (MDM2 proto-oncogene)
- MED20 (mediator complex subunit 20)
- MLX (MAX dimerization protein MLX)
- MYF6 (myogenic factor 6)
- PLK1 (polo like kinase 1)
- PPP1R13L (protein phosphatase 1 regulatory subunit 13 like)
- PTBP1 (polypyrimidine tract binding protein 1)
- RBM17 (RNA binding motif protein 17)
- SLC25A15 (solute carrier family 25 member 15)
- SSBP3 (single stranded DNA binding protein 3)
- TERF2IP (TERF2 interacting protein)
- UBXN1 (UBX domain protein 1)
- VAMP4 (vesicle associated membrane protein 4)
- VHL (von Hippel-Lindau tumor suppressor)
- WWP1 (WW domain containing E3 ubiquitin protein ligase 1)
- XRCC1 (X-ray repair cross complementing 1)
- XRCC4 (X-ray repair cross complementing 4)
- ZAP70 (zeta chain of T cell receptor associated protein kinase 70)
- ZHX1 (zinc fingers and homeoboxes 1)
- ZNF614 (zinc finger protein 614)
- ZYX (zyxin)
